Gene list: protein serine/threonine kinase inhibitor activity (GO:0030291)
Species: Saccharomyces cerevisiae
Database: YeastEnrichr library GO Molecular Function 2018
Set type: genes annotated to a Gene Ontology molecular function

Genes (10):
BCY1 CIP1 CKB1 CKB2 FAR1 GPB1 GPB2 MMS21 PHO81 SIC1
